Organism: Homo sapiens
Source: DisGeNET, all sources
Class: Sign or Symptom

Score below 0.1, mostly text-mined (18):
SKAP2 USH1G CRP DAO DBH DRD1 DRD2 HTR2A IL10 OPRK1 RGS4 SIGMAR1 SPDEF TPSG1 DISC1 DTNBP1 DAOA PSS

Disease: positive and negative symptoms
UMLS: C0871099
